Disease: Skin Manifestations
Species: Homo sapiens
Database: DisGeNET, all sources
UMLS: C0037285
Class: Sign or Symptom

Score below 0.1, mostly text-mined (50):
TNF, GJB2, IL33, IFNG, VEGFA, ACAD8, FLCN, ACTA2, BRAF, CASP1, CD1A, CDSN, COX8A, CYP1A1, EGFR, ERCC2, FGFR3, FLG, GGCX, GSTM1, GSTT1, IL1A, IL1B, IL18, MEN1,
NT5E, PF4, PLEC, CXCL12, STAT3, TSC2, UROS, VDR, SLC30A1, SLC30A2, CXCR4, GSTO1, POSTN, TNFSF13B, VPS33B, TBC1D24, CYCS, SLC39A4, TEX11, LGR6, IFIH1, ALG8, SLC39A13, BLOC1S2, MICA
